hyaluronoglucuronidase activity
Homo sapiens, Gene Ontology annotations

Catalysis of the random hydrolysis of 1,3-linkages between beta-D-glucuronate and N-acetyl-D-glucosamine residues in hyaluronate.

Identifier: GO:0033906
Parent terms: is a glucuronidase activity
Aspect: molecular function
Evidence codes: IBA biological aspect of ancestor; IDA direct assay

Genes annotated directly (2):
- HYAL2 (hyaluronidase 2): enables, IDA (occurs in keratinocyte) PMID:21699545; IBA
- HYAL3 (hyaluronidase 3): enables, IDA (occurs in keratinocyte) PMID:21699545
